Organism: Mus musculus
Source: Alliance of Genome Resources disease annotations
Evidence codes: IEA electronic annotation; TAS traceable author statement

Associated genes (1):
- Slc26a2 (solute carrier family 26 (sulfate transporter), member 2): implicated, TAS (Slc26a2<tm1Aros>) PMID:15703192 | implicated via orthology, IEA based on SLC26A2 (Hsa)

Disease: diastrophic dysplasia
An osteochondrodysplasia that has material basis in abnormal cartilage development due to mutations in the SLC26A2 gene which results in short limb dwarfism.
Identifier: DOID:14687
Synonyms: DD; Diastrophic dwarfism; DTD; SULFATE TRANSPORTER-RELATED OSTEOCHONDRODYSPLASIA
Parent terms: is a autosomal recessive disease; is a osteochondrodysplasia; is a Dwarfism
